# Oral Cavity Carcinoma

Organism: Homo sapiens
Source: Harmonizome dataset DisGeNET Gene-Disease Associations
Set type: disease
Association: gene-disease associations curated from genetic association studies
Measurement: genetic association by data aggregation from genome-wide association and other genetic association studies

Genes (142):
- SQSTM1 (sequestosome 1)
- MMP7 (matrix metallopeptidase 7)
- WIF1 (Wnt inhibitory factor 1)
- DCTN3 (dynactin subunit 3)
- CASP3 (caspase 3)
- CRP (C-reactive protein)
- RASSF1 (Ras association domain family member 1)
- ACTB (actin beta)
- BMP4 (bone morphogenetic protein 4)
- ZNF639 (zinc finger protein 639)
- TNFRSF1B (TNF receptor superfamily member 1B)
- ATG2B (autophagy related 2B)
- TP53 (tumor protein p53)
- TGFB1 (transforming growth factor beta 1)
- STOML2 (stomatin like 2)
- CCND1 (cyclin D1)
- RASA1 (RAS p21 protein activator 1)
- NOTCH1 (notch receptor 1)
- LIN28B (lin-28 RNA binding posttranscriptional regulator B)
- ANXA1 (annexin A1)
- SCAF11 (SR-related CTD associated factor 11)
- BAX (BCL2 associated X, apoptosis regulator)
- GDE1 (glycerophosphodiester phosphodiesterase 1)
- FN1 (fibronectin 1)
- TICAM2 (TIR domain containing adaptor molecule 2)
- GEMIN2 (gem nuclear organelle associated protein 2)
- NAA25 (N-alpha-acetyltransferase 25, NatB auxiliary subunit)
- FASLG (Fas ligand)
- PIK3CD (phosphatidylinositol-4,5-bisphosphate 3-kinase catalytic subunit delta)
- TP73 (tumor protein p73)
- TAX1BP1 (Tax1 binding protein 1)
- GSTM1 (glutathione S-transferase mu 1)
- ERCC1 (ERCC excision repair 1, endonuclease non-catalytic subunit)
- SMAD3 (SMAD family member 3)
- TERF2 (telomeric repeat binding factor 2)
- S100A14 (S100 calcium binding protein A14)
- IRS1 (insulin receptor substrate 1)
- BST2 (bone marrow stromal cell antigen 2)
- TMED7 (transmembrane p24 trafficking protein 7)
- EGFR (epidermal growth factor receptor)
- SLC6A8 (solute carrier family 6 member 8)
- STAB1 (stabilin 1)
- MDM2 (MDM2 proto-oncogene)
- BCAR1 (BCAR1 scaffold protein, Cas family member)
- MALT1 (MALT1 paracaspase)
- PDLIM7 (PDZ and LIM domain 7)
- HLA-A (major histocompatibility complex, class I, A)
- CD40LG (CD40 ligand)
- NRBP1 (nuclear receptor binding protein 1)
- DSG3 (desmoglein 3)
- IL10 (interleukin 10)
- IGSF1 (immunoglobulin superfamily member 1)
- TNFRSF6B (TNF receptor superfamily member 6b)
- ATG16L1 (autophagy related 16 like 1)
- FUT1 (fucosyltransferase 1 (H blood group))
- SIRT3 (sirtuin 3)
- CTTN (cortactin)
- MMP9 (matrix metallopeptidase 9)
- NAT2 (N-acetyltransferase 2)
- ALB (albumin)
- MMP2 (matrix metallopeptidase 2)
- TNFSF13B (TNF superfamily member 13b)
- AGER (advanced glycosylation end-product specific receptor)
- CIP2A (cellular inhibitor of PP2A)
- KLF5 (KLF transcription factor 5)
- IFI27 (interferon alpha inducible protein 27)
- DACH1 (dachshund family transcription factor 1)
- DEFB4B (defensin beta 4B)
- MLH1 (mutL homolog 1)
- TGFBR2 (transforming growth factor beta receptor 2)
- BRAF (B-Raf proto-oncogene, serine/threonine kinase)
- XRCC1 (X-ray repair cross complementing 1)
- KDM5B (lysine demethylase 5B)
- BCL2 (BCL2 apoptosis regulator)
- ANXA5 (annexin A5)
- GSTT1 (glutathione S-transferase theta 1)
- NHERF2 (NHERF family PDZ scaffold protein 2)
- VEGFA (vascular endothelial growth factor A)
- ZNRD2 (zinc ribbon domain containing 2)
- HIF1A (hypoxia inducible factor 1 subunit alpha)
- SMUG1 (single-strand-selective monofunctional uracil-DNA glycosylase 1)
- SFRP2 (secreted frizzled related protein 2)
- NOP2 (NOP2 nucleolar protein)
- MGMT (O-6-methylguanine-DNA methyltransferase)
- ZEB2 (zinc finger E-box binding homeobox 2)
- BRD8 (bromodomain containing 8)
- EGF (epidermal growth factor)
- PIK3CA (phosphatidylinositol-4,5-bisphosphate 3-kinase catalytic subunit alpha)
- DCTN6 (dynactin subunit 6)
- TNFRSF1A (TNF receptor superfamily member 1A)
- SETD2 (SET domain containing 2, histone lysine methyltransferase)
- IL4 (interleukin 4)
- CD274 (CD274 molecule)
- FAS (Fas cell surface death receptor)
- ST3GAL3 (ST3 beta-galactoside alpha-2,3-sialyltransferase 3)
- IL13 (interleukin 13)
- CYP1A1 (cytochrome P450 family 1 subfamily A member 1)
- PTGS2 (prostaglandin-endoperoxide synthase 2)
- ARHGAP24 (Rho GTPase activating protein 24)
- ATG10 (autophagy related 10)
- TMED7-TICAM2 (TMED7-TICAM2 readthrough)
- VDR (vitamin D receptor)
- EDNRB (endothelin receptor type B)
- CD163 (CD163 molecule)
- CDKN2A (cyclin dependent kinase inhibitor 2A)
- CD68 (CD68 molecule)
- CTLA4 (cytotoxic T-lymphocyte associated protein 4)
- PDCD4 (programmed cell death 4)
- PSMD9 (proteasome 26S subunit, non-ATPase 9)
- TNC (tenascin C)
- NUF2 (NUF2 component of NDC80 kinetochore complex)
- CXCL14 (C-X-C motif chemokine ligand 14)
- ALDH2 (aldehyde dehydrogenase 2 family member)
- CXCR4 (C-X-C motif chemokine receptor 4)
- IL18 (interleukin 18)
- NNMT (nicotinamide N-methyltransferase)
- SDC1 (syndecan 1)
- CTNND1 (catenin delta 1)
- LIN28A (lin-28 RNA binding posttranscriptional regulator A)
- IL6 (interleukin 6)
- MTHFR (methylenetetrahydrofolate reductase)
- KLF4 (KLF transcription factor 4)
- PAK1 (p21 (RAC1) activated kinase 1)
- CALCR (calcitonin receptor)
- PIK3CG (phosphatidylinositol-4,5-bisphosphate 3-kinase catalytic subunit gamma)
- ERBB2 (erb-b2 receptor tyrosine kinase 2)
- DKK1 (dickkopf Wnt signaling pathway inhibitor 1)
- LPAR3 (lysophosphatidic acid receptor 3)
- HNRNPU (heterogeneous nuclear ribonucleoprotein U)
- CDH1 (cadherin 1)
- SLPI (secretory leukocyte peptidase inhibitor)
- PDCD7 (programmed cell death 7)
- ST3GAL2 (ST3 beta-galactoside alpha-2,3-sialyltransferase 2)
- WNT10B (Wnt family member 10B)
- TNF (tumor necrosis factor)
- PIK3CB (phosphatidylinositol-4,5-bisphosphate 3-kinase catalytic subunit beta)
- NSUN5 (NOP2/Sun RNA methyltransferase 5)
- PPIG (peptidylprolyl isomerase G)
- DEFB4A (defensin beta 4A)
- VAMP8 (vesicle associated membrane protein 8)
- CALR (calreticulin)
- GDF15 (growth differentiation factor 15)

Link: https://www.disgenet.org/browser/0/1/0/C0151546
